# mitochondrial large ribosomal subunit

Organism: Arabidopsis thaliana
Source: Gene Ontology annotations
Aspect: cellular component
Evidence codes: IBA biological aspect of ancestor; IEA electronic annotation; TAS traceable author statement

The larger of the two subunits of a mitochondrial ribosome. Two sites on the ribosomal large subunit are involved in translation: the aminoacyl site (A site) and peptidyl site (P site).

Genes annotated directly (7):
- AT4G21140 (copper ion-binding protein): part of, IEA; IBA
- rpl2 (ribosomal protein L2): part of, TAS PMID:11719578; IBA
- rpl16 (ribosomal protein L16): part of, TAS PMID:9327595; IBA
- AT4G05400 (copper ion binding protein): part of, IEA
- AT4G09012 (Mitochondrial ribosomal protein L27): part of, IEA; IBA
- AT5G39800 (Mitochondrial ribosomal protein L27): part of, IEA
- AT5G40080 (Mitochondrial ribosomal protein L27): part of, IEA

Genes annotated directly: part of, IBA (14):
AT1G29070, AT2G07715, AT2G07725, AT2G28815, AT2G44065, AT3G01740, AT3G13882, AT4G01310, AT5G14290, AT5G46160, HLL, NFD1, PRPL35, RPL3P

Identifier: GO:0005762
Parent terms: is a organellar large ribosomal subunit; is a mitochondrial protein-containing complex; part of mitochondrial ribosome
